# protein homotetramerization

Organism: Xenopus tropicalis
Source: Gene Ontology annotations
Aspect: biological process
Evidence codes: IBA biological aspect of ancestor; IEA electronic annotation; ISS sequence or structural similarity

The formation of a protein homotetramer, a macromolecular structure consisting of four noncovalently associated identical subunits.

Genes annotated directly (4):
- gnmt (glycine N-methyltransferase): involved in, IBA
- atp5if1 (ATP synthase inhibitory factor subunit 1): acts upstream of or within, ISS
- usp16 (ubiquitin specific peptidase 16): acts upstream of or within, ISS; IEA
- tdo2 (tryptophan 2,3-dioxygenase): acts upstream of or within, ISS

Genes annotated directly: acts upstream of or within, IEA (5):
evl crtc3 vasp crtc1 crtc2

Identifier: GO:0051289
Synonyms: protein homotetramer assembly; protein homotetramer biosynthesis; protein homotetramer biosynthetic process; protein homotetramer formation
Parent terms: is a protein homooligomerization; is a protein tetramerization
